GO term: protein-glutamine N-methyltransferase activity
Species: Mus musculus
Database: Gene Ontology annotations
Description: Catalysis of the reaction: L-glutaminyl-[protein] + S-adenosyl-L-methionine = N(5)-methyl-L-glutaminyl-[protein] + S-adenosyl-L-homocysteine + H+.
Identifier: GO:0036009
Synonyms: protein glutamine N-methylase activity; protein glutamine N-methyltransferase activity
Parent terms: is a N-methyltransferase activity; is a protein methyltransferase activity; is a S-adenosylmethionine-dependent methyltransferase activity
Child terms with annotated genes: peptide chain release factor N(5)-glutamine methyltransferase activity (1); histone H2AQ104 methyltransferase activity (2)
Aspect: molecular function
Evidence codes: EXP inferred from experiment; IBA biological aspect of ancestor; IDA direct assay; IEA electronic annotation; ISO sequence orthology

Genes annotated directly (3):
- Hemk1 (HemK methyltransferase family member 1): enables, IBA
- Fbl (fibrillarin): enables, IEA
- Hemk2 (HemK methyltransferase 2, ETF1 glutamine and histone H4 lysine): enables, EXP PMID:20606008; IDA PMID:26797129; IEA; ISO

Further genes annotated to more specific terms (1):
- Fbll1 (fibrillarin-like 1)
